Organism: Bos taurus
Source: Gene Ontology annotations
Aspect: biological process
Evidence codes: IEA electronic annotation; ISS sequence or structural similarity

Genes annotated directly (2):
- PNPT1 (polyribonucleotide nucleotidyltransferase 1): involved in, IEA
- TRMT10C (tRNA methyltransferase 10C, mitochondrial RNase P subunit): involved in, ISS; IEA

Further genes annotated to more specific terms (1):
HSD17B10

GO term: mitochondrial RNA 5'-end processing
Any process involved in forming the mature 5' end of an RNA molecule transcribed from a mitochondrial genome; occurs in the mitochondrion.
Identifier: GO:0000964
Parent terms: is a mitochondrial RNA processing; is a RNA 5'-end processing
Child terms with annotated genes: mitochondrial tRNA 5'-end processing (2)
